mir-6608
Gallus gallus, miEAA, miRBase Family precursor

microRNAs (2):
- gga-mir-6608-1
- gga-mir-6608-2
